interleukin-4 receptor activity
Macaca mulatta, Gene Ontology annotations

Combining with interleukin-4 and transmitting the signal from one side of the membrane to the other to initiate a change in cell activity.

Identifier: GO:0004913
Synonyms: IL-4 receptor activity; IL-4R
Parent terms: is a cytokine receptor activity
Aspect: molecular function
Evidence codes: IBA biological aspect of ancestor; IEA electronic annotation

Genes annotated directly (1):
- IL4R (interleukin 4 receptor): enables, IBA; IEA
